SEC7
Saccharomyces cerevisiae, YeastEnrichr library PPI Hubs BioGRID 2018

Set type: interaction partners of the named gene

Genes (64):
GFA1, PIK1, RVB2, SEC21, DNF1, SSA1, ARL1, ADH1, SSA2, MAK5, KTR3, NPR1, CKA2, KEX1, KAP123, MIR1, RSP5, RPP0, SSK22, CHS5, FKS1, PEP3, ITCH, GCN20, RED1,
RVS167, SNF1, YHR020W, SSB1, KEX2, TUB1, CSE4, ESA1, IDH2, CCR4, ALY1, SLC1, HMT1, DUG1, SEC7, YPT31, HSP104, SEC24, SMI1, ARF1, PSA1, SEC26, SEC23, MMS22, UBC6,
ISW1, ESP1, SAM1, PPX1, YPT1, RPL4A, TOM1, CSE1, GWT1, DHH1, SBP1, RVB1, RPB3, PRP21
